microRNA set: SRP-dependent cotranslational protein targeting to membrane, signal sequence recognition (GO:0006617)
Species: Homo sapiens
Database: miEAA, GO Annotations indirect mature

microRNAs (131):
- hsa-miR-1-3p
- hsa-miR-10a-5p
- hsa-miR-10b-5p
- hsa-miR-1251-3p
- hsa-miR-1253
- hsa-miR-128-3p
- hsa-miR-1321
- hsa-miR-146a-5p
- hsa-miR-146b-5p
- hsa-miR-15a-5p
- hsa-miR-15b-5p
- hsa-miR-16-5p
- hsa-miR-186-5p
- hsa-miR-195-5p
- hsa-miR-2115-3p
- hsa-miR-214-5p
- hsa-miR-216a-3p
- hsa-miR-24-3p
- hsa-miR-25-3p
- hsa-miR-26b-5p
- hsa-miR-3064-3p
- hsa-miR-30a-5p
- hsa-miR-30b-5p
- hsa-miR-30c-1-3p
- hsa-miR-30c-5p
- hsa-miR-30d-5p
- hsa-miR-30e-5p
- hsa-miR-3133
- hsa-miR-3136-3p
- hsa-miR-3148
- hsa-miR-3161
- hsa-miR-3162-5p
- hsa-miR-3170
- hsa-miR-3197
- hsa-miR-32-5p
- hsa-miR-339-5p
- hsa-miR-3681-3p
- hsa-miR-3688-3p
- hsa-miR-3714
- hsa-miR-374b-3p
- hsa-miR-383-3p
- hsa-miR-409-3p
- hsa-miR-421
- hsa-miR-423-3p
- hsa-miR-423-5p
- hsa-miR-424-5p
- hsa-miR-4260
- hsa-miR-4267
- hsa-miR-4284
- hsa-miR-4316
- hsa-miR-4421
- hsa-miR-4426
- hsa-miR-4433b-3p
- hsa-miR-4475
- hsa-miR-4493
- hsa-miR-450a-2-3p
- hsa-miR-451b
- hsa-miR-4524a-5p
- hsa-miR-4524b-5p
- hsa-miR-4642
- hsa-miR-4647
- hsa-miR-4649-5p
- hsa-miR-4662b
- hsa-miR-4684-5p
- hsa-miR-4699-5p
- hsa-miR-4724-5p
- hsa-miR-4739
- hsa-miR-4742-5p
- hsa-miR-4756-5p
- hsa-miR-4767
- hsa-miR-4802-3p
- hsa-miR-484
- hsa-miR-488-3p
- hsa-miR-497-5p
- hsa-miR-498-5p
- hsa-miR-503-5p
- hsa-miR-510-3p
- hsa-miR-548ac
- hsa-miR-548an
- hsa-miR-548as-3p
- hsa-miR-548bb-3p
- hsa-miR-548c-3p
- hsa-miR-548d-3p
- hsa-miR-548h-3p
- hsa-miR-548z
- hsa-miR-5571-3p
- hsa-miR-5572
- hsa-miR-5589-3p
- hsa-miR-564
- hsa-miR-5681a
- hsa-miR-5699-3p
- hsa-miR-578
- hsa-miR-593-3p
- hsa-miR-6076
- hsa-miR-6124
- hsa-miR-646
- hsa-miR-651-3p
- hsa-miR-6514-3p
- hsa-miR-6514-5p
- hsa-miR-6515-3p
- hsa-miR-665
- hsa-miR-6729-5p
- hsa-miR-6730-5p
- hsa-miR-6732-3p
- hsa-miR-6736-3p
- hsa-miR-6737-5p
- hsa-miR-6757-3p
- hsa-miR-676-5p
- hsa-miR-6760-5p
- hsa-miR-6765-5p
- hsa-miR-6797-3p
- hsa-miR-6811-3p
- hsa-miR-6812-5p
- hsa-miR-6818-3p
- hsa-miR-6819-5p
- hsa-miR-6838-5p
- hsa-miR-6847-3p
- hsa-miR-6855-5p
- hsa-miR-6878-5p
- hsa-miR-6881-5p
- hsa-miR-6890-3p
- hsa-miR-6892-5p
- hsa-miR-6895-3p
- hsa-miR-7153-5p
- hsa-miR-7155-3p
- hsa-miR-7977
- hsa-miR-8060
- hsa-miR-891a-3p
- hsa-miR-891b
- hsa-miR-92a-3p
- hsa-miR-92b-3p
